# nuclear lumen (GO:0031981)

Organism: Drosophila melanogaster
Source: FlyEnrichr library GO Cellular Component 2018
Set type: genes annotated to a Gene Ontology cellular component

Genes (357):
14-3-3epsilon Aatf Adar Adat1 Adk2 Akr1B aly aop APC4 Apl Arts ath Bacc baf ball BHD Bka Blm bocks Brca2 Bub3 Bug22 bys cal1 Cam
can Caper caz CBP Cdk12 Cdk7 CG10055 CG10324 CG10347 CG10694 CG10903 CG10984 CG10993 CG11030 CG11563 CG11583 CG11788 CG11839 CG11920 CG12071 CG12259 CG12288 CG12301 CG12608 CG13516
CG14207 CG1542 CG15432 CG1602 CG1620 CG17059 CG17328 CG17652 CG17806 CG1785 CG1789 CG1910 CG2260 CG2875 CG30022 CG30183 CG3071 CG31301 CG32706 CG32708 CG32767 CG3335 CG34213 CG34231 CG34334
CG3527 CG3594 CG3735 CG40813 CG4364 CG43740 CG43902 CG4554 CG46301 CG46385 CG4896 CG5062 CG5641 CG5645 CG6340 CG6712 CG6999 CG7006 CG7137 CG7691 CG7974 CG8060 CG8219 CG8312 CG8441
CG8461 CG8545 CG8939 CG9004 CG9123 CG9215 CG9344 CG9346 CG9636 Charon Chchd2 Clic cocoon coil CRAT Cse1 Csl4 CSN5 CSN7 CstF50 dany dap dbe Dek dgrn
Dif Dis3 dl Dlip3 drk e(y)2 Eaf east eIF1A eIF6 elB emc fabp Fbl6 Fib FRG1 Fs(2)Ket Gar1 gcl Gld2 glec hb Hmr HP4 HP6
Hph Hr83 Hrb27C Hrb87F Ip259 Ipk2 IRSp53 JIL-1 Jra jumu Kah Kap-alpha1 Karybeta3 kis koi kz l(1)G0004 l(1)G0020 l(2)34Fd l(2)k09848 l(3)07882 LamC lola lqf Mad1
mad2 mamo Mapmodulin mars Mat89Ba Mau2 mbl mbm mbo MED22 MED25 MED26 MED6 mei-W68 MEP-1 MESR4 mia Mink mip130 mle Mnt Moca-cyp mod mod(mdg4) mof
Mpp6 msi msk msl-1 msl-2 msl-3 MTA1-like Mgtor Mtr3 mts Mys45A Nasp nclb nej Nf-YC nht Nipped-B Nle Nlp Noa36 Noc2 Non1 Non2 Non3 nop5
Nop60B Nopp140 Nph Npl4 Ns1 Ns2 NSD Nsun2 Nsun5 Nup153 Nup154 nxf2 Nxt1 Oda osa Ote PAPLA1 Papss Parg Parp1 pbl Pc peng ph-d ph-p
PIG-S pit piwi poe Prosbeta5 Rad23 Rad60 Rbfox1 Rbm13 Rbp6 Ref1 REG Rnp4F RnpS1 RpL11 RpL32 RpL36 RpL41 RpL8 RpLP0-like Rpn5 RpS11 RpS13 RpS15 RpS18
RpS2 RpS5a RpS9 Rpt1 Rpt2 Rpt3 Rpt3R Rpt4 Rpt4R Rpt5 Rpt6 Rpt6R Rrp4 Rrp40 Rrp42 Rrp45 Rrp46 Rrp5 Rrp6 Rtc1 rump S6k sa SA2 Saf-B
Sap130 Sas10 sbr Sce scny Sec13 SelR seq sgg Sirt1 skd Ski6 sle sm Smr sn SNCF spel1 sqd Srp54 Ssrp stwl stx su(sable) Su(Tpl)
Su(var)2-10 Sumo Surf6 Taf1 TAF1B TAF1C-like TBPH tbrd-1 tbrd-2 tbrd-3 thoc5 Tif-IA tim timeout Tlk Tnpo Top1 Trf4-1 Trf4-2 tsr Tsr1 U2af50 U3-55K udd Unc-115a
Unc-115b Upf3 vito wcd woc xmas zld
